Organism: Homo sapiens
Source: Enrichr library DisGeNET
Set type: genes associated with a disease
Resource: https://www.disgenet.org

Genes (16):
REG1A DLG5 MMP2 IL23R ATG16L1 IBD5 S100A9 FCGR1A CSF2 CXCL8 GH1 TNF NOD2 CXCL9 SLC22A4 STAT5B

Set: Pediatric Crohn's disease
